Compound: TRK-820
Species: Homo sapiens
Database: Probes & Drugs

Targets (5):
- HCRTR1 (hypocretin receptor 1): biochemical pActivity 6.43
- OPRD1 (opioid receptor delta 1): biochemical pActivity 6.66
- OPRK1 (opioid receptor kappa 1): biochemical pActivity 10.36
- OPRL1 (opioid related nociceptin receptor 1): biochemical pActivity 6.83
- OPRM1 (opioid receptor mu 1): biochemical pActivity 8.38
